Organism: Homo sapiens
Source: Enrichr library Orphanet Augmented 2021
Set type: genes associated with a disease
Resource: http://www.orphadata.org/

Genes (100):
- MMP14 (matrix metallopeptidase 14)
- ADH1C (alcohol dehydrogenase 1C (class I), gamma polypeptide)
- ACSL1 (acyl-CoA synthetase long chain family member 1)
- BHMT2 (betaine--homocysteine S-methyltransferase 2)
- ALDH2 (aldehyde dehydrogenase 2 family member)
- ADH1A (alcohol dehydrogenase 1A (class I), alpha polypeptide)
- VCAM1 (vascular cell adhesion molecule 1)
- PLAC9 (placenta associated 9)
- PDCD1LG2 (programmed cell death 1 ligand 2)
- GBP1 (guanylate binding protein 1)
- STAT2 (signal transducer and activator of transcription 2)
- CFH (complement factor H)
- FMOD (fibromodulin)
- CD68 (CD68 molecule)
- C1QC (complement C1q C chain)
- A2M (alpha-2-macroglobulin)
- IGFBP7 (insulin like growth factor binding protein 7)
- CLEC3B (C-type lectin domain family 3 member B)
- C4A (complement C4A (Chido/Rodgers blood group))
- CYP27A1 (cytochrome P450 family 27 subfamily A member 1)
- CPQ (carboxypeptidase Q)
- ABCA1 (ATP binding cassette subfamily A member 1)
- SLC15A3 (solute carrier family 15 member 3)
- GGT5 (gamma-glutamyltransferase 5)
- HSD11B1 (hydroxysteroid 11-beta dehydrogenase 1)
- ENG (endoglin)
- CCL13 (C-C motif chemokine ligand 13)
- C6 (complement C6)
- FMO3 (flavin containing dimethylaniline monoxygenase 3)
- DPT (dermatopontin)
- SLCO2B1 (solute carrier organic anion transporter family member 2B1)
- ANPEP (alanyl aminopeptidase, membrane)
- COL5A3 (collagen type V alpha 3 chain)
- LRP1 (LDL receptor related protein 1)
- CHI3L1 (chitinase 3 like 1)
- TMEM176B (transmembrane protein 176B)
- H6PD (hexose-6-phosphate dehydrogenase/glucose 1-dehydrogenase)
- GSN (gelsolin)
- CFB (complement factor B)
- MVP (major vault protein)
- GPNMB (glycoprotein nmb)
- SEC16B (SEC16 homolog B, endoplasmic reticulum export factor)
- DCN (decorin)
- MRC1 (mannose receptor C-type 1)
- MMP19 (matrix metallopeptidase 19)
- SIGLEC1 (sialic acid binding Ig like lectin 1)
- CSF1 (colony stimulating factor 1)
- TMEM176A (transmembrane protein 176A)
- RNASE4 (ribonuclease A family member 4)
- PODN (podocan)
- LYVE1 (lymphatic vessel endothelial hyaluronan receptor 1)
- CYP4V2 (cytochrome P450 family 4 subfamily V member 2)
- UBA7 (ubiquitin like modifier activating enzyme 7)
- ACVRL1 (activin A receptor like type 1)
- CES1 (carboxylesterase 1)
- C1R (complement C1r)
- SNED1 (sushi, nidogen and EGF like domains 1)
- SLAMF8 (SLAM family member 8)
- COPZ2 (coat protein complex I subunit zeta 2)
- COL8A2 (collagen type VIII alpha 2 chain)
- MGLL (monoglyceride lipase)
- TK2 (thymidine kinase 2)
- FAM20A (FAM20A golgi associated secretory pathway pseudokinase)
- TNS1 (tensin 1)
- C1QA (complement C1q A chain)
- ITIH4 (inter-alpha-trypsin inhibitor heavy chain 4)
- CCL14 (C-C motif chemokine ligand 14)
- ADH1B (alcohol dehydrogenase 1B (class I), beta polypeptide)
- HNMT (histamine N-methyltransferase)
- ACOX2 (acyl-CoA oxidase 2)
- CPM (carboxypeptidase M)
- C1S (complement C1s)
- DEPP1 (DEPP autophagy regulator 1)
- RASSF4 (Ras association domain family member 4)
- MT1M (metallothionein 1M)
- FCGRT (Fc gamma receptor and transporter)
- HGSNAT (heparan-alpha-glucosaminide N-acetyltransferase)
- APOL3 (apolipoprotein L3)
- CSF1R (colony stimulating factor 1 receptor)
- MAN2B2 (mannosidase alpha class 2B member 2)
- G0S2 (G0/G1 switch 2)
- C1RL (complement C1r subcomponent like)
- C1QB (complement C1q B chain)
- C2 (complement C2)
- CTSK (cathepsin K)
- FPR3 (formyl peptide receptor 3)
- CTSO (cathepsin O)
- VSIG4 (V-set and immunoglobulin domain containing 4)
- CTSB (cathepsin B)
- TBC1D2B (TBC1 domain family member 2B)
- ADORA2BP1 (adenosine A2b receptor pseudogene 1)
- IL1R1 (interleukin 1 receptor type 1)
- APOL1 (apolipoprotein L1)
- SERPING1 (serpin family G member 1)
- ACSM5 (acyl-CoA synthetase medium chain family member 5)
- SIDT2 (SID1 transmembrane family member 2)
- SERPINF1 (serpin family F member 1)
- CD14 (CD14 molecule)
- C3 (complement C3)
- ABCA6 (ATP binding cassette subfamily A member 6)

Gene set: Hyperandrogenism due to cortisone reductase deficiency ORPHA:168588
